Set: PMC3691232-pone.0066755.s006.pdf-1-BTK BTK
Species: Homo sapiens
Database: Enrichr library Rummagene kinases
Study: PMC3691232
Set type: gene sets mined from supplementary tables of open-access papers
Resource: https://rummagene.com/

Genes (20):
- CDK1 (cyclin dependent kinase 1)
- CDK16 (cyclin dependent kinase 16)
- CDK2 (cyclin dependent kinase 2)
- CDK4 (cyclin dependent kinase 4)
- CDK5 (cyclin dependent kinase 5)
- CDK6 (cyclin dependent kinase 6)
- CDK7 (cyclin dependent kinase 7)
- CDK8 (cyclin dependent kinase 8)
- CDK9 (cyclin dependent kinase 9)
- CSK (C-terminal Src kinase)
- CSNK2B (casein kinase 2 beta)
- DCK (deoxycytidine kinase)
- EPHA3 (EPH receptor A3)
- EPHB4 (EPH receptor B4)
- FER (FER tyrosine kinase)
- FES (FES proto-oncogene, tyrosine kinase)
- FRK (fyn related Src family tyrosine kinase)
- FYN (FYN proto-oncogene, Src family tyrosine kinase)
- PTK2 (protein tyrosine kinase 2)
- PTK2B (protein tyrosine kinase 2 beta)
